# abnormal homologous chromosome arm segregation

Organism: Schizosaccharomyces pombe
Source: PomBase single-locus phenotype annotations

A cellular process phenotype in which homologous chromosome segregation is abnormal along the chromosome arms.

Genes whose perturbation gives this phenotype (2):
- cut1 (separase): cut1-206 (amino_acid_mutation, Not assayed or wild type, microscopy) PMID:41786187
- skp1 (SCF ubiquitin ligase complex subunit Skp1): skp1-A7 (amino_acid_mutation, Not assayed or wild type, microscopy) PMID:22292001

Identifier: FYPO:0007104
Synonyms: abnormal homologous chromosome arm segregation during first meiotic nuclear division; abnormal homologous chromosome arm segregation during meiosis I
Parent terms: is a abnormal homologous chromosome segregation
